143B
Homo sapiens, Harmonizome dataset CCLE Cell Line Gene Expression Profiles

Human fibroblast osteosarcoma cell line lacking the thymidine kinase (TK) gene. (BRENDA Tissue and Enzyme Source Ontology, BTO_0003167)

Set type: cell line
Association: gene-cell line associations by differential expression of gene across cell lines
Measurement: gene expression by microarray

High expression (212):
TBX15, WARS2, FOXR1, PHGDH, WDR77, CEBPZ, ATP5PB, EIF3J, DDX20, HSPA8, TRMT61A, UBAP2L, MAP7D3, SF3B4, KRTAP4-9, ESX1, PFAS, TRNT1, DTYMK, WDR3, SUSD5, THADA, TIPIN, DCLRE1B, LY6K,
NOL6, DCAF4, MOCS1, MRPL9, TSR1, TCHP, CLUH, BCAS2, PSRC1, IPO7, STRIP1, PPRC1, KRTAP4-7, NUCLEOLIN, RARS1, EIF2S1, LRRC20, FASTKD2, PELP1, ATP5MG, NAGS, DYNC1H1, NOL9, COLCA1, GEMIN4,
NUP88, GRPEL1, KMT2A, ELAC2, ICE1, TRMT5, IL10RA, SCO1, COL13A1, TLCD5, MYH3, ZFP57, NOC3L, FEZ2, KRTAP4-12, ZWILCH, KCNC4, LARS2, GLIS1, RIC8A, ELOA, RRP8, ILKAP, PHF5A, PNO1,
TPM3, ILF2, NUP98, KRTAP4-8, UCMA, NRIP3, NKX6-1, HPDL, NIP7, RTP3, TRMT10C, MRPL35, CLCC1, C11orf68, HELLS, FASTKD3, UTP14A, TMEM88, SARS1, ZFPM2, THOC1, PIK3R4, IPO11, AP4B1, COPS9,
LYAR, TCF24, CCT6A, LOC284561, NOP58, LIAT1, NAF1, STAG1, WDR43, ZCCHC9, MRPL3, EBNA1BP2, ARHGEF12, UBIAD1, THAP4, FANCE, CHCHD4, WDR20, OSGEPL1, FAHD1, SRF, ZC3H14, DHX33, MIS12, COPS2,
P2RY1, CSDE1, FAM24A, INTS3, NXPH2, SLC7A6OS, MSANTD2, WDR75, ZBTB24, TEX261, RANBP6, POLE2, SHISA3, TTF2, GLRX5, NCOR2, LOC257396, NRGN, PALS2, GEMIN5, CDCA4, PPIL1, MRPL20, EP400, SRFBP1,
ZNF697, ZGPAT, DDX56, SKA3, ZNF839, TTI1, CWC27, GNAI3, MSH3, LOC285740, ESF1, FRMD6-AS1, UBE3A, ARL9, FRMD3, HAUS2, NDUFA10, ZNHIT6, CCDC85C, NPM3, KIAA0586, RPL14, SOX3, ETF1, CNRIP1,
POLR3C, PAICS, BRIX1, ATG3, TRPA1, ARC, PRPF38B, PFDN4, TOE1, AFG2B, XRCC3, CIP2A, PRMT3, MGC12916, SMG7-AS1, CAMTA2, TOMM5, GBX2, EIF5, TXNRD2, MNAT1, BOK, SHB, ZNF239, MTHFD1,
CNIH1, PIGW, GDAP2, BCCIP, MTBP, ERVMER34-1, DIDO1, EMC6, HOMER1, SH2D5, LOC100130938, CABP7

Low expression (345):
LYPD4, CIB4, TIMD4, AQP5, SLC22A13, WDR93, PPIL6, CCN5, FLAD1, SSR2, ADAR, HAPLN4, HRC, PBXIP1, PPP1R12B, SCAMP3, OR10H2, PTCHD4, RAB6A, GLT1D1, VIL1, ARL8A, HBP1, OSTCP1, LAMTOR2,
CLPS, ZFP14, RIT1, FAM169BP, KRTAP4-2, HECW1, GRK4, KRTCAP2, DNAH1, GALNT8, PCK1, RAB30, VWA3A, DGCR5, CECR3, AGBL3, MDGA1, SGSM1, TRAFD1, AK8, GON4L, ZNF763, MAGEC3, UBE2Q1, KRTAP5-9,
PCDHB3, ITIH6, ZNF253, RIMBP2, PYGO2, SLC23A3, SLC22A24, ATP1A2, XKR4, RHBDD1, FRMPD1, ISX, PCDHGA1, PSG4, GJB4, LINC00317, ASH1L, MGC15705, S100B, LOC100499194, CRACR2A, DUSP23, HYDIN, DIRAS2, EDN3,
ZNF257, KRT36, SLCO5A1, RNLS, RS1, ADAM17, DDIT3, TTC21A, KRTAP4-4, YPEL4, YY1AP1, POU6F1, NKX2-1-AS1, SLC50A1, LOC339666, SLC23A1, C11orf71, RSPH3, SPHKAP, LOC100130950, CBLN1, HCST, NPEPPS, P2RY6, CYTH1,
CA5B, TAS2R4, HIBADH, UBXN4, C6orf62, ZNF709, IL9, PNRC1, OR8G1, IFNA1, CLTRN, NEUROD2, CCDC42, LPO, ZNF224, NAA11, IFNL1, COL6A5, ACOT13, BSN-DT, GYPA, IRAG2, OR1G1, ARF5, DAPP1,
OR1A1, SACK1H, ZNF600, FLOT2, INHBC, FDPS, SLC24A3, CALCOCO1, CD177, FLNB-AS1, MTTP, PRKY, HLA-G, FZD10, BLOC1S3, HTR3B, TGM5, WSB1, CCDC172, MAK, RAB5B, CLK2, LOC100505474, ARSA, PWRN1,
SLC25A44, WDR13, CRYAB, SYNPO2, TNR, ADA2, ATP6AP2, SYNE4, CCDC125, C3orf36, CLDN14, HSD3B1, TAX1BP1, KLK7, MAPK4, MS4A15, RIPOR3, KIR2DL4, ACACB, LOC286190, LCP2, LOC728743, TLR10, GABRP, TSPAN16,
ADHFE1, NLRP12, EFHC2, KIFC2, CBLIF, SPACA1, EEIG1, TNFRSF13C, OLFM4, MKRN1, FFAR2, KRT6A, SPOCK2, SLC5A7, NDUFB11, SPATS1, CANT1, LRRC31, B3GNT4, BPIFA4P, TBX19, LOC283194, PLA2G2F, HNF4A, HDC,
NLRC3, REG1A, TMEM174, LOC100505920, KRT76, THAP8, PCDHB4, KLHL24, PNLIPRP1, ZNF571, TOB1, C5orf47, TLX2, OXT, LOC440704, GRID2, FAM89B, LRRC25, DEFB118, BTN3A1, CARMN, PLCH1, PPP2R5A, D21S2088E, CYTIP,
DAZAP2, VMA22, UBN2, ADCY10, ZNF564, AFF1, ZRSR2, RASSF9, LOC284865, CCNG2, SCGB1A1, CCK, RNF213, WDTC1, MEGF9, LOC284023, CST5, MUCL3, RUSC1, ELN, PCDHGB7, DNAH3, ULK1, C1QTNF3, STARD10,
ARHGEF25, ATP10B, ADGRB1, ZNF814, CATSPERT, DIRC3, SKP1, FLG2, PRG2, LOC100506379, FIMP1, KNCN, SH2D2A, MEPE, CSMD2, RNF215, LHX3, C4orf17, DNASE1L2, CD3G, C3orf22, CYYR1, TMEM50B, TSNAXIP1, SLC25A34,
PBOV1, MARCHF2, FOXI1, UGT2B17, SLC2A2, IL2RA, CARINH, LOC100507501, IGF1, YPEL5, CASQ1, SLC28A3, TMEM232, ADAMTS14, TTLL2, ZC3H6, NYAP2, PLPP7, LMF1, ASIC2, ZNF428, CROCC, DMRT3, AGT, TBX5,
ST18, ORM1, LOC145845, CCL22, NRSN1, NODAL, MMP15, CA1, HECTD4, OR2H2, RNF208, PIK3IP1, GAL3ST3, FSIP2, ANGPTL8, MYL6, MMP19, TMEM219, ADAMDEC1, TYRO3P, VRK3, DAP3, TRPM8, ITIH4, SLC6A4,
SERPINB3, LIX1, RNF39, SLC38A11, SPATA19, AHCYL2, MALAT1, SMCO3, ORAI3, PHOX2B, MAGI2-AS3, RORC, SPINK6, OBSCN, RGS6, SPRR2G, CXorf38, LOC100506922, CHADL, SAG
